abolished protein localization to endoplasmic reticulum membrane, with protein mislocalized to cytosol
Schizosaccharomyces pombe, PomBase single-locus phenotype annotations

A cell phenotype observed in the vegetative growth phase of the life cycle in which the localization of a protein to the endoplasmic reticulum is abolished, and the protein is present in the cytosol instead.

Identifier: FYPO:0007443
Synonyms: abolished protein localization to endoplasmic reticulum membrane, with protein mislocalized to cytosol during vegetative growth; abolished protein localization to ER membrane, with protein mislocalized to cytosol
Parent terms: is a abnormal protein localization to endoplasmic reticulum during vegetative growth

Genes whose perturbation gives this phenotype (1):
- ltc1 (sterol transfer protein Ltc1): ltc1-TMdelta (partial_amino_acid_deletion, Not assayed or wild type, microscopy) PMID:32320462
